Organism: Homo sapiens
Source: Harmonizome dataset GeneRIF Biological Term Annotations
Set type: biological term
Association: gene-biological term associations from literature-supported statements describing functions of genes
Measurement: association by literature curation

Genes (895):
L1RE1, RGN, PTGES, KCNJ6, DDIT4, MARK2, ITSN2, SLC44A1, EWSR1, PPARGC1A, FAIM, ARHGEF9, FKBP4, IQSEC3, GH1, PLAT, PTX3, RB1, DCC, CALHM1, INSM1, NTN1, HSF1, SORT1, LCN2,
SLC1A3, KCNK9, SH2B3, MTRNR2L1, EMX1, SORL1, ITGA9, RHOT2, YWHAQ, SRGAP1, FTL, HSPB1, FNDC5, IGF2, PVALB, MAPK1, NCKIPSD, SPOCK2, ADAM22, KCNJ2, CARTPT, CDH2, GLUD1, PMP22, SUFU,
GABRG3, PPP4C, RETREG3, EDN1, FYN, PLAGL1, ATXN7, PRKACA, EGFR, RUNX3, P2RX3, BCL11B, HDGFL3, BMP4, TNFSF10, NOS2, STX8, PRKD1, CDC42, KCNK3, CAPNS2, FBXO7, PLA2G2A, DLG4, MIR133B,
CXADR, BCL2L2, CDK5R1, MARCKSL1, SLC5A4, UTRN, INPP4A, APPL1, CD274, KCND2, MIR126, ASCL1, MMP3, HBA2, SLC6A4, DBH, MECP2, LRRK2, APLP1, HTR3D, GAN, NEDD4, APP, PLA2G3, EIF2S1,
EIF4EBP1, ATM, ITSN1, HBB, VEGFA, GCHFR, SLC12A5, FLNA, SH2B1, REEP1, SUMO1, PRKN, RHOT1, SMARCA4, PANX1, HTR1A, VEGFD, STAT1, CLCN1, FMR1, BRSK2, ACE, SLC1A1, DCTN1, SNCAIP,
BCAT1, NECTIN1, PKD1L3, AIMP2, DYNC1I1, AKAP5, GSK3B, NR3C1, BAK1, MAOA, ROR2, FGFR1, RTN4RL2, PIN1, CASP3, TRPV1, PLTP, PCSK2, CYCS, PARP1, NGFR, IL1RAPL1, CAMSAP2, CACNA2D1, PRKAG1,
DYRK1A, APLNR, CDK1, APLP2, NDRG2, AKT1, DRD2, TRH, PCSK1, NCS1, MYH10, DNAJC6, CHRNA4, MDM2, NPY, TGFB1I1, TSC1, TAC1, NFE2L2, ITGB5, AGRN, SYTL2, YWHAZ, LRP8, PIKFYVE,
MAP2K2, DHCR24, RAPGEF1, HTR3A, GFRA1, ERBB4, KCNQ3, CBLN1, GRK2, GZMB, AQP4, NAIP, NFKB1, NTF3, DNMT3A, GLRX2, NOTCH1, FZD3, SCN10A, HSPA7, SPAST, DAB1, GRN, MYCN, CFTR,
ALOX5, GABRA1, ATXN1, TH, EMP1, NAMPT, TFAM, RELN, SLC38A1, RAC1, GAD1, SARM1, FGF14, MANF, CDK5, ADCY3, OR5AN1, CDK11B, TGM2, CHGB, TLE5, VCP, FEZF2, LEP, CCL2,
PHOX2B, GRIPAP1, UCN3, BDNF, MVP, TLR3, PTF1A, LIMK1, KCNN3, CAMK1G, CC2D1B, CLASP2, GCKR, POMT1, CNR1, MAP2, VLDLR, SRGAP2, ALS2, PTGER3, CUL4B, KPNA2, TDO2, RAB3B, ESR1,
ACSL4, FEV, MIR134, HAP1, CSF2, ADD2, DCDC2, PTGER2, GABRA6, TP53, CYP19A1, CYP27B1, KAT2B, YY1, GRIA2, PRLR, PSMD2, APOD, GNRHR, SELENOP, SMAD4, PTK2B, HGF, CAMK2A, LRP12,
RHEB, NPC1, PTGDS, DISC1, NDE1, SLC6A2, PLEKHB1, MPO, ABCC1, RET, AZIN2, GRPR, TLR9, OTX2, SPG11, HLA-G, CX3CL1, ZFHX3, LCAT, RAB39B, PAWR, E2F1, TACR1, MIR128-1, POU2F1,
PATZ1, HDAC9, ITGB3, PTGES2, ATP5IF1, MBL2, AMD1, CLCNKB, DPYSL3, NHLH1, NGB, SELENOH, HRH3, GAB2, ARRB2, NDP, CD59, NR4A2, TNFRSF10D, HCRTR1, MET, CHAT, EIF4ENIF1, BMP2, POMC,
FADD, ARHGEF25, VPS35, PTGS2, TDP1, VEGFB, GCLC, TERT, P2RX7, GDNF, MAP1S, SLC8A2, LMX1A, DCN, NECAB3, SCGN, NR1H2, DOK1, CREM, HTR1D, KCNQ2, F2RL1, KCNC3, ELK1, SNCB,
GPR55, DNM1L, AR, ZPR1, PSENEN, DBX1, GABBR2, TRAP1, ARTN, ROR1, HPCA, FBXW7, MC4R, UBB, PLA2G4A, PPIA, KCNB1, PACS1, CEND1, DNAAF4, PACSIN1, NEUROG2, MME, PRKAB1, TRPC1,
ALOX5AP, P2RY1, SLC25A27, SLC8A3, G3BP1, NDFIP1, JUN, UBC, HSPA8, KLRG1, MAPK10, IL6, PSPN, CNTFR, TSPY1, TLR7, KIT, HSD11B1L, CYTH2, HDAC6, SNAP91, DACH1, TMSB15A, TSC2, ASIC3,
NLRP1, NTS, SHANK3, SCT, CTSL, ARF1, UBQLN1, NEB, F2R, DKK1, MICAL1, SPP1, NES, ZFYVE27, ADAM10, NEUROG1, NPY2R, THBS1, FGF10, AGMAT, TRPA1, HTR3C, PTS, RGS2, SHBG,
TRPC4, NOG, LEPR, SLC1A2, ARHGEF28, SCN8A, NCAM1, SLC22A4, NDEL1, CASP6, NEFL, FUS, TRAK2, ADRB2, DNMT1, ATR, KCNN2, NRG1, MMP10, PAFAH1B1, SLC22A5, TRPM8, IRF1, CDR2, NPFFR2,
SOX2, SLC17A6, SCN2A, TPI1, HAND2, GCG, INS, CALCA, ALDH5A1, IL6ST, HDAC1, CXCL12, PCP4, HERPUD1, BRK1, XK, CRH, BICD2, EN2, SLC7A11, PDYN, VSNL1, AGTR1, AGER, STX4,
GATA6, PABPC1, YBX1, IL21, HDAC2, PLCD3, ELP1, HSPA4, EFNB1, DHPS, FOXO1, COL17A1, ITGB1, SGK3, SLC16A2, SGK1, PRKCA, EPO, TXN, MIR26B, SNCA, GRIN2B, BCL2, GAD2, ADCYAP1,
PRSS3, NRF1, GNRH1, KIF13B, NUB1, GABRB3, ETV6, GDF15, ZC3H14, GRM5, PNPLA6, KDR, RACK1, FEZ1, GRM1, NOS1, ABL1, PITX3, ASIC1, MAPK8, GJD2, DMD, FLVCR1, GFRA2, GABRG1,
RAB2A, ANG, ATOH1, AGRP, CACNA1H, GEMIN7, ATL1, FXYD1, POLG, ITPR2, CXCL16, USP30, RAB11FIP1, DRD1, S1PR3, ACAN, ELAVL4, CHMP4B, GDF2, RPS6, KISS1, IL10, RANBP2, PAK1, ACHE,
RTN4R, FGF13, CRHR1, ADGRB1, CALB1, NFIL3, UCHL1, MTOR, TNFAIP3, HIF1A, STING1, GRIN2D, HRH2, CHGA, NEUROD1, CUL9, L1CAM, NLGN4X, DNAL4, ID2, CACNA1A, KITLG, ERF, LMO4, KCNN1,
REST, RLN3, HEXB, SQSTM1, SLC40A1, ADAMTS4, MRE11, SLC6A15, FGFR2, CXCR1, IL16, NFKBIA, SST, BCR, DNAJB2, OCLN, MEF2C, GALNT3, ABCA1, HMGB1, PRDX1, PDGFB, NEDD4L, SLC6A5, ENOX1,
SYPL2, VGF, KRIT1, MCOLN1, CNTF, PTBP1, SCN9A, CHMP2B, GNB3, RIC3, MIR9-1, CCS, OPN4, FAF1, IGF1R, HTRA2, LOC643387, BAG5, NRTN, BCAT2, KCNIP3, IAPP, CHMP4A, TNC, TNFRSF1B,
MAPK3, ARRB1, HPRT1, ATXN3, SERPINC1, C1QA, DCX, ADAMTS13, CHRNA6, CPT1C, CACNB4, PLA2G1B, TRPV2, ROBO1, TFRC, NEDD8, MAP3K10, CNTNAP2, GPR37, NRN1, ANOS1, SRPK2, MAP2K1, FKBP1A, IL27RA,
SMAD2, UBE3A, PER1, PSEN1, GRIN1, PRNP, OXT, HTR3B, CALB2, CASP9, MAPK14, NR1H3, SLIT2, GABBR1, PSME3, CAMK1, CHRM3, RXRA, USF1, TOP1, IL21R, CSF2RA, HYAL2, UHMK1, BAX,
EIF2AK2, GPHN, SCN1A, PARD6A, SIGLEC11, STUB1, GPM6A, PINK1, GPX1, HTR2A, ZEB1, COMT, CRYAA, TRO, ZIC1, MSI1, CBLB, ADARB1, RAB1A, PCSK6, SLC9A5, FTMT, MMP9, TAC3, GHRL,
BSCL2, SS18L1, PPP1R1B, DRD3, IL1B, MIR1290, ADORA2A, CXCL8, SERPINI1, ATXN2, CHSY1, GALNT13, SLC18A2, PANK2, NR3C2, RTN4RL1, STIP1, S100A4, CCNC, CASP1, RNASE4, TOR1A, UCN, NCSTN, HTR3E,
TNF, RHOA, LGI1, GAL, CAMK4, ATP1A3, BCHE, HCRT, SNCG, CHRM1, FGF2, STMN3, IFNL1, GRIN2A, HSPA1A, AMIGO2, VIP, PLP1, GABRA3, AQP1, SMAD3, DAG1, CEBPD, WWOX, IGF1,
TP63, NGF, C5AR1, BACE1, NTRK2, TAAR1, CREB1, DAOA, FAM168B, NOX1, NRDC, CYGB, SAMD4A, CALCRL, CSNK1E, GRIP1, CLN3, NFASC, RILP, SKIL, PRKCE, ARX, PDGFA, GP1BB, PIK3CG,
HSPA9, PARK7, ARVCF, CAPRIN1, PLEKHG5, TNFRSF10C, FOS, ADORA1, DRD5, NPC2, VDR, SYP, ETV1, SEMA5B, PMCH, SLC6A6, RCAN1, DDC, SLC6A8, SLC12A2, KCNJ11, HTR2C, ENO2, APOE, SOD1,
GCK, ADAP1, CXCR4, NTRK3, VCAN, ZFYVE26, RBFOX3, ABCC11, CYP11B1, CLIC1, SLC38A6, SMN1, RPS6KA5, SRC, CBLN2, PAX6, SLC6A1, OPA1, CAMKK1, TJP1, AGT, USF2, MAPT, IL31RA, KISS1R,
CADM1, CHRNB2, OPRD1, HTR4, TARDBP, RAMP1, PDE10A, NRP2, GFAP, CCK, LRP1, GABRA5, CYP2D6, AVP, UCP2, INSR, GRP, STAT3, NEAT1, STAR, BCL2L1, APH1A, PSEN2, RTN4, EIF4E,
HTR6, TRAPPC9, ESR2, MAFA, LINGO1, MGARP, CAMK2G, RTL1, GAPDH, NR5A1, CYP7B1, TNR, PTN, DDIT3, VAPB, TNFRSF10A, TIMP2, CCN3, BMI1, CACNA1D, TNFRSF10B, GRM7, TP73, PTEN, RASD2,
JAK2, ALDH1A1, HCN1, HTT, IFNL2, PTGES3, PGF, DNAJB6, GABRG2, IFITM1, HAND1, PPARG, PRIMA1, PNOC, KCNH2, EPHA4, FLOT1, SYNGAP1, GCLM, REM2

Set: neurons
